Gene list: negative regulation of dna recombination
Species: Homo sapiens
Database: Harmonizome dataset GO Biological Process Annotations
Description: Any process that stops, prevents, or reduces the frequency, rate or extent of DNA recombination. (Gene Ontology, GO_0045910)
Link: http://amigo.geneontology.org/amigo/term/GO:0045910
Set type: biological process
Association: gene-biological process associations from curated gene annotations
Measurement: association by literature curation

Genes (15):
- LIG3 (DNA ligase 3)
- MSH6 (mutS homolog 6)
- NDFIP1 (Nedd4 family interacting protein 1)
- MLH1 (mutL homolog 1)
- MSH3 (mutS homolog 3)
- BLM (BLM RecQ like helicase)
- BCL6 (BCL6 transcription repressor)
- POLQ (DNA polymerase theta)
- THOC1 (THO complex subunit 1)
- PARPBP (PARP1 binding protein)
- TERF2IP (TERF2 interacting protein)
- RAD18 (RAD18 E3 ubiquitin protein ligase)
- ZRANB3 (zinc finger RANBP2-type containing 3)
- MSH2 (mutS homolog 2)
- FOXP3 (forkhead box P3)
